microRNA set: innate vocalization behavior (GO:0098582)
Species: Mus musculus
Database: miEAA, GO Annotations indirect mature

microRNAs (29):
mmu-miR-5101, mmu-miR-1249-3p, mmu-miR-1897-5p, mmu-miR-692, mmu-miR-136-5p, mmu-miR-17-5p, mmu-miR-129-5p, mmu-miR-291b-3p, mmu-miR-694, mmu-miR-223-3p, mmu-miR-340-5p, mmu-miR-208a-3p, mmu-miR-128-3p, mmu-miR-34a-5p, mmu-miR-466q, mmu-miR-1192, mmu-miR-105, mmu-miR-425-5p, mmu-miR-3067-5p, mmu-miR-499-5p, mmu-miR-208b-3p, mmu-miR-495-3p, mmu-miR-5125, mmu-miR-3572-3p, mmu-miR-335-3p,
mmu-miR-3110-5p, mmu-miR-181a-5p, mmu-miR-190a-5p, mmu-miR-34b-5p
